Abnormality of the spleen
Homo sapiens, Human Phenotype Ontology gene annotations

An abnormality of the spleen.

Identifier: HP:0001743
Parent terms: is a Abnormality of the abdominal organs; is a Abnormality of the lymphatic system
Child terms with annotated genes: Abnormal spleen morphology (632); Abnormal spleen physiology (22)
Further genes annotated only to more specific terms: 626

Genes with this phenotype in their diseases (33):
- BRAF (B-Raf proto-oncogene, serine/threonine kinase): Noonan syndrome (ORPHA:648, frequent)
- CASZ1 (castor zinc finger 1): 1p36 deletion syndrome (ORPHA:1606, occasional)
- CBL (Cbl proto-oncogene): Noonan syndrome (ORPHA:648, frequent)
- GABRD (gamma-aminobutyric acid type A receptor subunit delta): 1p36 deletion syndrome (ORPHA:1606, occasional)
- HBB (hemoglobin subunit beta): Sickle cell anemia (ORPHA:232, frequent)
- HMGA2 (high mobility group AT-hook 2): 12q14 microdeletion syndrome (ORPHA:94063, occasional)
- HSPG2 (heparan sulfate proteoglycan 2): 1p36 deletion syndrome (ORPHA:1606, occasional)
- KCNAB2 (potassium voltage-gated channel subfamily A regulatory beta subunit 2): 1p36 deletion syndrome (ORPHA:1606, occasional)
- KRAS (KRas proto-oncogene, GTPase): Noonan syndrome (ORPHA:648, frequent)
- LEMD3 (LEM domain containing 3): 12q14 microdeletion syndrome (ORPHA:94063, occasional)
- LUZP1 (leucine zipper protein 1): 1p36 deletion syndrome (ORPHA:1606, occasional)
- LZTR1 (leucine zipper like post translational regulator 1): Noonan syndrome (ORPHA:648, frequent)
- MMP23B (matrix metallopeptidase 23B): 1p36 deletion syndrome (ORPHA:1606, occasional)
- MRAS (muscle RAS oncogene homolog): Noonan syndrome (ORPHA:648, frequent)
- MYC (MYC proto-oncogene, bHLH transcription factor): Burkitt lymphoma (ORPHA:543, occasional)
- NRAS (NRAS proto-oncogene, GTPase): Noonan syndrome (ORPHA:648, frequent)
- PDPN (podoplanin): 1p36 deletion syndrome (ORPHA:1606, occasional)
- PRDM16 (PR/SET domain 16): 1p36 deletion syndrome (ORPHA:1606, occasional)
- PRKCZ (protein kinase C zeta): 1p36 deletion syndrome (ORPHA:1606, occasional)
- PTPN11 (protein tyrosine phosphatase non-receptor type 11): Noonan syndrome (ORPHA:648, frequent)
- RAF1 (Raf-1 proto-oncogene, serine/threonine kinase): Noonan syndrome (ORPHA:648, frequent)
- RASA2 (RAS p21 protein activator 2): Noonan syndrome (ORPHA:648, frequent)
- RERE (arginine-glutamic acid dipeptide repeats): 1p36 deletion syndrome (ORPHA:1606, occasional)
- RIT1 (Ras like without CAAX 1): Noonan syndrome (ORPHA:648, frequent)
- RRAS (RAS related): Noonan syndrome (ORPHA:648, frequent)
- RRAS2 (RAS related 2): Noonan syndrome (ORPHA:648, frequent)
- SKI (SKI proto-oncogene): 1p36 deletion syndrome (ORPHA:1606, occasional)
- SOS1 (SOS Ras/Rac guanine nucleotide exchange factor 1): Noonan syndrome (ORPHA:648, frequent)
- SOS2 (SOS Ras/Rho guanine nucleotide exchange factor 2): Noonan syndrome (ORPHA:648, frequent)
- SPEN (spen family transcriptional repressor): 1p36 deletion syndrome (ORPHA:1606, occasional)
- SPRED2 (sprouty related EVH1 domain containing 2): Noonan syndrome (ORPHA:648, frequent)
- UBE4B (ubiquitination factor E4B): 1p36 deletion syndrome (ORPHA:1606, occasional)
- WT1 (WT1 transcription factor): Meacham syndrome (ORPHA:3097, occasional)
